Atrial septal defect ostium primum
Homo sapiens, Enrichr library Rare Diseases AutoRIF ARCHS4 Predictions

Set type: genes associated with a disease
Resource: https://amp.pharm.mssm.edu/geneshot/

Genes (200):
ABCB4, ABCG8, ABL1, ACADVL, ACOT12, ACOX2, ACSM5, ACTN4, ADCY6, ADH1A, ADH1B, ADH6, AFM, AGXT, AGXT2, AKR1C4, AKT1, AKT1S1, ALB, ALDH4A1, AMBP, ANG, ANGPTL3, ANKRD52, AOX1,
AP3D1, APOA5, APOC1, APOC3, APOC4-APOC2, APOH, ARG1, ARHGAP35, ASGR2, ATP2A2, ATRN, BAAT, BCAR1, BHMT2, BOK, C1R, C1S, C2, C3, C3P1, C4A, C4B, C4BPA, C5, C6,
C8A, C8B, C9, CDC42BPB, CDC42EP1, CERS2, CFB, CFH, CFHR2, CFHR3, CFHR4, CFHR5, CLUH, CNOT12, COL18A1, CPB2, CYP2C8, CYP2C9, CYP2D6, CYP2E1, CYP4A11, CYP8B1, DAB2IP, DAG1, DPYS,
EIF4G1, EPAS1, EPHX1, ERF, F11, F12, F13B, F2, F7, F9, FGA, FGB, FGL1, FTCD, FURIN, GANAB, GCN1, GJB1, GYS2, H6PD, HAO1, HAO2, HDLBP, HGD, HGFAC,
HP, HPD, HPN, HPR, HPX, HSD17B6, INF2, INHBC, INPPL1, ITIH1, ITIH3, ITIH4, KIF13A, KIF1C, KNG1, LAMB1, LAMB2, LAMC1, LDHD, LRP5, MAP4, MAT1A, MBL2, MFN2, MGAT4B,
MMP15, MOGS, MPRIP, MST1, MTARC2, MTND4P20, MYO1C, NCOR2, NDST1, NFE2L1, NID1, NOMO1, NOP9, NPLOC4, NUCB1, OAF, OGDH, ORM1, ORM2, OTC, P4HB, PAH, PALM2AKAP2, PC, PCYT2,
PLG, PON1, POR, PROC, PRODH2, PRRC2A, PXDC1, RAB11FIP5, RP4-608O15.3, RP5-966M1.6, RRBP1, SAA4, SCAF1, SDF4, SEC16B, SEC61A1, SERPINA4, SERPINC1, SERPINF2, SH3PXD2A, SLC12A4, SLC22A1, SLC22A7, SLC25A47, SLC2A2,
SLC38A3, SLC39A14, SLC39A7, SLC4A2, SLCO1B1, SMG5, SNX33, SPTBN1, SUPT6H, SURF4, TAOK2, TDO2, TMEM63B, TMPRSS6, TNS2, TSPAN9, UBR4, UGT1A4, UGT2B10, UGT2B4, UGT2B7, UROC1, VTN, ZC3H7B, ZDHHC5
